central nervous system myelination (GO:0022010)
Danio rerio, FishEnrichr library GO Biological Process 2018

Set type: genes annotated to a Gene Ontology biological process

Genes (9):
aldh1a2 dync1h1 foxa2 il7r myrf pard3ab plp1a plp1b tenm4
